Pongo abelii: curated Gene Ontology annotations (part 16 of 20)
Source: UniProt-GOA
Evidence codes: IC inferred by curator; IDA direct assay; ISS sequence or structural similarity; NAS non-traceable author statement; ND no data

A2-type glycerophospholipase activity (molecular function, GO:0004623)
- PLAAT3: enables, ISS
- PRDX6: enables, ISS
- PLA2G4A: enables, ISS

ADP binding (molecular function, GO:0043531)
- NME1: enables, ISS

ADP-ribose diphosphatase activity (molecular function, GO:0047631)
- NUDT5: enables, ISS

ADP-sugar pyrophosphatase activity (molecular function, GO:0019144)
- NUDT5: enables, ISS

AMP binding (molecular function, GO:0016208)
- MPPED2 (Metallophosphoesterase MPPED2): enables, ISS

AMP kinase activity (molecular function, GO:0004017)
- AK4: enables, ISS

AMP-activated protein kinase activity (molecular function, GO:0004679)
- PRKAA1: enables, ISS
- PRKAA2: enables, ISS

AMPA glutamate receptor activity (molecular function, GO:0004971)
- GRIA2: enables, ISS

ATP binding (molecular function, GO:0005524)
- HARS1: enables, ISS
- RTEL1: enables, ISS
- ILK: enables, ISS
- PPIP5K1: enables, ISS
- PRPS2: enables, ISS
- SIK2: enables, ISS
- NRBP1: NOT enables, ISS
- OXSR1: enables, ISS
- NUAK2: enables, ISS
- ATP2C1: enables, ISS
- PRPS1 (Ribose-phosphate pyrophosphokinase 1): enables, ISS
- SRPK1: enables, ISS
- NT5C2: enables, ISS
- ABCB8: enables, ISS
- PPIP5K2: enables, ISS

ATP diphosphatase activity (molecular function, GO:0047693)
- ENPP3: enables, ISS

ATP hydrolysis activity (molecular function, GO:0016887)
- DDX6: enables, ISS
- ACTA1: enables, ISS
- MCM3: enables, ISS
- CCT4: enables, ISS
- CCT3: enables, ISS
- ERCC3: enables, ISS
- HSP90B1: enables, ISS
- ACTB: enables, ISS
- DHX30: enables, ISS
- CCT5: enables, ISS
- DDX42: enables, ISS
- YTHDC2: enables, ISS
- CCT8: enables, ISS
- CCT6: enables, ISS
- DHX15: enables, ISS
- DDX23: enables, ISS
- CFTR: enables, ISS
- RECQL: enables, ISS
- HSPA5: enables, ISS
- DDX39B (Spliceosome RNA helicase DDX39B): enables, ISS
- G3BP1: enables, ISS
- DDX1: enables, ISS
- HSPA8: enables, ISS
- CLPX: enables, ISS
- DHX9: enables, ISS
- CCT7: enables, ISS
- HSPA9: enables, ISS

ATP transmembrane transporter activity (molecular function, GO:0005347)
- PANX1: enables, ISS

ATP-dependent NAD(P)H-hydrate dehydratase activity (molecular function, GO:0047453)
- NAXD (ATP-dependent (S)-NAD(P)H-hydrate dehydratase): enables, ISS

ATP-dependent diacylglycerol kinase activity (molecular function, GO:0004143)
- AGK: enables, ISS

ATP:ADP antiporter activity (molecular function, GO:0005471)
- SLC25A5: enables, ISS

ATP:ATP adenylyltransferase activity (molecular function, GO:0141192)
- GARS1: enables, ISS

ATPase activator activity (molecular function, GO:0001671)
- TOR1AIP1: enables, ISS
- DNAJA1: enables, ISS
- DNAJB4: enables, ISS

ATPase binding (molecular function, GO:0051117)
- DERL1: enables, ISS
- ATP5IF1: enables, ISS

ATPase inhibitor activity (molecular function, GO:0042030)
- ATP5IF1: enables, ISS

Arp2/3 complex binding (molecular function, GO:0071933)
- PICK1: enables, ISS

BMP receptor activity (molecular function, GO:0098821)
- ACVRL1: enables, ISS

C-C chemokine receptor activity (molecular function, GO:0016493)
- CCR5: enables, ISS

CD4 receptor binding (molecular function, GO:0042609)
- SPG21: enables, ISS

CMP kinase activity (molecular function, GO:0036430)
- AK4: enables, ISS

CTPase activity (molecular function, GO:0043273)
- ENTPD7: enables, ISS

D-glucose binding (molecular function, GO:0005536)
- SLC2A3: enables, ISS

D-glucose transmembrane transporter activity (molecular function, GO:0055056)
- SLC2A9: NOT enables, ISS
- SLC2A3: enables, ISS

D-ribulose-phosphate 3-epimerase activity (molecular function, GO:0004750)
- RPE: enables, ISS

D-xylose 1-dehydrogenase (NADP+) activity (molecular function, GO:0047837)
- DHDH (Trans-1,2-dihydrobenzene-1,2-diol dehydrogenase): enables, ISS

D-xylulokinase activity (molecular function, GO:0004856)
- XYLB: enables, ISS

D-xylulose reductase activity (molecular function, GO:0046526)
- SORD: enables, ISS

D1 dopamine receptor binding (molecular function, GO:0031748)
- CAV2: enables, ISS PMID:15569306

DNA binding (molecular function, GO:0003677)
- MTERF2: enables, ISS
- ZNF512: enables, ISS
- PPARGC1A: enables, ISS
- NME1: enables, ISS
- WDR48: enables, ISS
- MEF2C: enables, ISS
- CENPX: enables, ISS
- SOX6: enables, ISS
- CCDC25: enables, ISS
- REV1: enables, ISS
- BMAL1: enables, ISS
- RTF2: enables, ISS
- DNTTIP1: enables, ISS
- ILF2: enables, ISS
- SRRT: enables, ISS
- PAX8: enables, ISS
- CLOCK: enables, ISS
- NME2: enables, ISS
- MLF1: enables, ISS
- MSL3: enables, ISS
- DHX9: enables, ISS
- TRIM16: enables, ISS

DNA endonuclease activity (molecular function, GO:0004520)
- NME1: enables, ISS

DNA helicase activity (molecular function, GO:0003678)
- RTEL1: enables, ISS
- DHX9: enables, ISS

DNA ligase (ATP) activity (molecular function, GO:0003910)
- LIG4: enables, ISS

DNA replication origin binding (molecular function, GO:0003688)
- ORC4: enables, ISS
- DHX9: enables, ISS

DNA-(apurinic or apyrimidinic site) endonuclease activity (molecular function, GO:0003906)
- HMCES: NOT enables, ISS

DNA-binding transcription activator activity, RNA polymerase II-specific (molecular function, GO:0001228)
- MEF2A: enables, ISS
- NFE2L1: enables, ISS PMID:10601325; enables, ISS PMID:11342101; enables, ISS PMID:20385086
- MEF2C: enables, ISS
- NR4A2: enables, ISS
- GRHL1: enables, ISS

DNA-binding transcription factor activity (molecular function, GO:0003700)
- PRDM10: enables, ISS (has input UniProtKB:Q8NFG4)
- MEF2C: enables, ISS
- RFX2: enables, ISS
- ZNF438: enables, ISS
- SOX6: enables, ISS
- NR3C1: enables, ISS
- HNF1B: enables, ISS
- PAX8: enables, ISS
- CLOCK: enables, ISS
- RORC: enables, ISS

DNA-binding transcription factor activity, RNA polymerase II-specific (molecular function, GO:0000981)
- MEF2A: enables, ISS
- MEF2C: enables, ISS PMID:21610032; enables, ISS
- DKFZp459D206: enables, ISS

DNA-binding transcription factor binding (molecular function, GO:0140297)
- NBN: enables, ISS
- MEF2A: enables, ISS
- CXXC5: enables, ISS
- RBPJ: enables, ISS

DNA-binding transcription repressor activity (molecular function, GO:0001217)
- SOX6: enables, ISS

DNA-binding transcription repressor activity, RNA polymerase II-specific (molecular function, GO:0001227)
- NFE2L1: enables, ISS PMID:15308669; enables, ISS PMID:29149604
- BHLHE40: enables, ISS

DNA-directed RNA polymerase activity (molecular function, GO:0003899)
- POLR1B: enables, ISS

DNA/RNA helicase activity (molecular function, GO:0033677)
- DDX1: enables, ISS

Delta14-sterol reductase activity (molecular function, GO:0050613)
- LBR: enables, ISS

Delta4-3-oxosteroid 5beta-reductase activity (molecular function, GO:0047787)
- AKR1C3: enables, ISS

E-box binding (molecular function, GO:0070888)
- PRMT5: enables, ISS
- BHLHE40: enables, ISS
- BMAL1: enables, ISS
- CLOCK: enables, ISS

FAD binding (molecular function, GO:0071949)
- TXNRD1: enables, ISS

FAD diphosphatase activity (molecular function, GO:0047884)
- FLAD1: enables, ISS

FMN adenylyltransferase activity (molecular function, GO:0003919)
- FLAD1: enables, ISS

FMN binding (molecular function, GO:0010181)
- IYD: enables, ISS

G protein activity (molecular function, GO:0003925)
- RAB28: enables, ISS
- RAB33B: enables, ISS
- RAP2A: enables, ISS
- RAB1B: enables, ISS
- RAB5B: enables, ISS
- RAB5C: enables, ISS
- RAB14: enables, ISS
- RAB29: enables, ISS
- RAB2A: enables, ISS
- SAR1A: enables, ISS
- RAB18: enables, ISS
- RABL2A (Rab-like protein 2A): enables, ISS
- RAB6A: enables, ISS
- RAB8A: enables, ISS
- RAB10: enables, ISS

G protein-coupled receptor activity (molecular function, GO:0004930)
- ADGRB2: enables, ISS
- SLC39A9: enables, ISS

G protein-coupled receptor binding (molecular function, GO:0001664)
- GNAI1: enables, ISS

G-protein activated inward rectifier potassium channel activity (molecular function, GO:0015467)
- KCNJ6 (G protein-activated inward rectifier potassium channel 2): enables, ISS

G-protein alpha-subunit binding (molecular function, GO:0001965)
- RIC8A: enables, ISS
- NUCB1: enables, ISS
- PLCD4 (1-phosphatidylinositol 4,5-bisphosphate phosphodiesterase delta-4): enables, ISS

G-protein beta-subunit binding (molecular function, GO:0031681)
- GNG2 (Guanine nucleotide-binding protein G(I)/G(S)/G(O) subunit gamma-2): enables, ISS
- CCT5: enables, ISS

G-protein gamma-subunit binding (molecular function, GO:0031682)
- GNB5: enables, ISS

G-quadruplex DNA binding (molecular function, GO:0051880)
- NME2: enables, ISS

G-quadruplex RNA binding (molecular function, GO:0002151)
- FMR1: enables, ISS

G-quadruplex unwinding activity (molecular function, GO:0160225)
- DHX9: enables, ISS

GABA-A receptor activity (molecular function, GO:0004890)
- GABRG2: enables, ISS
- GABRA1: enables, ISS

GABA-gated chloride ion channel activity (molecular function, GO:0022851)
- GABRG2: enables, ISS; contributes to, ISS
- GABRA1: enables, ISS; contributes to, ISS

GDP binding (molecular function, GO:0019003)
- RAB28: enables, ISS
- SRP54: enables, ISS
- RAB5B: enables, ISS
- RAB5C: enables, ISS
- RAB14: enables, ISS
- RAB2A: enables, ISS
- RAB18: enables, ISS
- GNAI1: enables, ISS
- RAB9B: enables, ISS
- RAP1B: enables, ISS
- RAB8B: enables, ISS
- ARL3: enables, ISS
- RAB8A: enables, ISS
- RAB10: enables, ISS

GDP-L-fucose synthase activity (molecular function, GO:0050577)
- GFUS: enables, ISS

GDP-Man:Man(3)GlcNAc(2)-PP-Dol alpha-1,2-mannosyltransferase activity (molecular function, GO:0004377)
- ALG11: enables, ISS

GDP-dissociation inhibitor activity (molecular function, GO:0005092)
- ITGB1BP1: enables, ISS

GMP binding (molecular function, GO:0019002)
- MPPED2: enables, ISS

GMP synthase (glutamine-hydrolyzing) activity (molecular function, GO:0003922)
- GMPS: enables, ISS

GPI anchor binding (molecular function, GO:0034235)
- DKFZp459C1015: enables, ISS

GPI-anchor transamidase activity (molecular function, GO:0003923)
- PIGK: enables, ISS

GPI-mannose ethanolamine phosphate phosphodiesterase activity (molecular function, GO:0062050)
- MPPE1: enables, ISS

GTP binding (molecular function, GO:0005525)
- GTPBP1: enables, ISS
- RAB28: enables, ISS
- SRP54: enables, ISS
- RAB1B: enables, ISS
- RALB: enables, ISS
- RAB14: enables, ISS
- RAB2A: enables, ISS
- GBP1: enables, ISS
- GNAI1: enables, ISS
- ATL1: enables, ISS
- RAB6A: enables, ISS
- RAP1B: enables, ISS
- RHOA: enables, ISS
- ARL3: enables, ISS
- RAB8A: enables, ISS
- RAB10: enables, ISS
- RAN: enables, ISS

GTP diphosphatase activity (molecular function, GO:0036219)
- ENPP3: enables, ISS

GTPase activator activity (molecular function, GO:0005096)
- ELMOD1 (ELMO domain-containing protein 1): enables, ISS
- DKFZp459C1015: enables, ISS
- ARFGAP2: enables, ISS
- ARFGAP3: enables, ISS

GTPase activity (molecular function, GO:0003924)
- GTPBP1: enables, ISS
- OPA1: enables, ISS
- EEF1A1: enables, ISS
- RAB28: enables, ISS
- GSPT2 (Eukaryotic peptide chain release factor GTP-binding subunit ERF3B): enables, ISS
- RAB33B: enables, ISS
- RAP2A: enables, ISS
- SRP54: enables, ISS; contributes to, ISS
- NRAS: enables, ISS
- RAB1B: enables, ISS
- RAB5B: enables, ISS
- EIF2S3: enables, ISS
- DIRAS2: enables, ISS
- RAB5C: enables, ISS
- EIF5B: enables, ISS
- RALB: enables, ISS
- HBS1L: enables, ISS
- RAB14: enables, ISS
- RAB29: enables, ISS
- RAB2A: enables, ISS
- EEF2: enables, ISS
- SAR1A: enables, ISS
- RAB18: enables, ISS
- GBP1: enables, ISS
- GFM2: enables, ISS
- ENTPD7: enables, ISS
- RABL2A: enables, ISS
- GNAI1: enables, ISS
- MMUT: enables, ISS
- RAB9B: enables, ISS
- ATL1: enables, ISS
- MTG2: enables, ISS
- GFM1: enables, ISS
- TBCC: enables, ISS
- RAB6A: enables, ISS
- RAP1B: enables, ISS
- RHOA: enables, ISS
- RAB8B: enables, ISS
- RAB7A: enables, ISS
- GBP6: enables, ISS
- RAB11A: enables, ISS
- ARL3: enables, ISS
- ARL8B: enables, ISS
- RAB8A: enables, ISS
- DNM1L: enables, ISS
- RAB10: enables, ISS
- RAN: enables, ISS

GTPase-dependent fusogenic activity (molecular function, GO:0140523)
- OPA1: enables, ISS
- ATL1: enables, ISS

Hsp70 protein binding (molecular function, GO:0030544)
- DNAJA1: enables, ISS

IMP cyclohydrolase activity (molecular function, GO:0003937)
- ATIC (Bifunctional purine biosynthesis protein ATIC): enables, ISS

ISG15-specific peptidase activity (molecular function, GO:0019785)
- USP18: enables, ISS

IgA binding (molecular function, GO:0019862)
- DKFZp470D2211: enables, ISS

IkappaB kinase complex binding (molecular function, GO:0106137)
- MAP3K13: enables, ISS

JUN kinase binding (molecular function, GO:0008432)
- RNF13: enables, ISS

K48-linked deubiquitinase activity (molecular function, GO:1990380)
- DESI2: enables, ISS

K48-linked polyubiquitin modification-dependent protein binding (molecular function, GO:0036435)
- MINDY1 (Ubiquitin carboxyl-terminal hydrolase MINDY-1): enables, ISS

K63-linked deubiquitinase activity (molecular function, GO:0061578)
- DESI2: enables, ISS
- STAMBPL1 (AMSH-like protease): enables, ISS
- CYLD: enables, ISS

K63-linked polyubiquitin modification-dependent protein binding (molecular function, GO:0070530)
- SQSTM1: enables, ISS

L-alanine:glyoxylate transaminase activity (molecular function, GO:0008453)
- MGAT4A: enables, ISS
- AGXT2: enables, ISS
- AGXT: enables, ISS

L-allo-threonine aldolase activity (molecular function, GO:0008732)
- SHMT1: enables, ISS

L-arginine transmembrane transporter activity (molecular function, GO:0061459)
- SLC38A4: enables, ISS

L-ascorbate:sodium symporter activity (molecular function, GO:0008520)
- DKFZp469O1635: enables, ISS

L-ascorbic acid transmembrane transporter activity (molecular function, GO:0015229)
- DKFZp469O1635: enables, ISS

L-asparagine:sodium symporter activity (molecular function, GO:0140901)
- SLC38A4: enables, ISS
- SLC38A7: enables, ISS
- SLC6A15: enables, ISS
- SLC38A1: enables, ISS

L-aspartate transmembrane transporter activity (molecular function, GO:0015183)
- UCP2: enables, ISS

L-aspartate:2-oxoglutarate transaminase activity (molecular function, GO:0004069)
- GOT2: enables, ISS
- GOT1: enables, ISS

L-cysteine:2-oxoglutarate transaminase activity (molecular function, GO:0047801)
- GOT1: enables, ISS

L-fuconate dehydratase activity (molecular function, GO:0050023)
- ENOSF1: enables, ISS

L-glucuronate reductase activity (molecular function, GO:0047939)
- AKR1A1: enables, ISS

L-glutamine transmembrane transporter activity (molecular function, GO:0015186)
- SLC38A1: enables, ISS

L-glutamine:sodium symporter activity (molecular function, GO:0140902)
- SLC38A7: enables, ISS

L-gulonate 3-dehydrogenase activity (molecular function, GO:0050104)
- CRYL1: enables, ISS

L-iditol 2-dehydrogenase (NAD+) activity (molecular function, GO:0003939)
- SORD: enables, ISS

L-isoleucine transmembrane transporter activity (molecular function, GO:0015188)
- SLC43A2: enables, ISS

L-isoleucine:2-oxoglutarate transaminase activity (molecular function, GO:0052656)
- BCAT2: enables, ISS

L-kynurenine transmembrane transporter activity (molecular function, GO:0140926)
- SLC7A11: enables, ISS

L-lactate dehydrogenase (NAD+) activity (molecular function, GO:0004459)
- LDHA (L-lactate dehydrogenase A chain): enables, ISS

L-leucine binding (molecular function, GO:0070728)
- SESN2: enables, ISS

L-leucine transmembrane transporter activity (molecular function, GO:0015190)
- SLC43A2: enables, ISS

L-leucine:2-oxoglutarate transaminase activity (molecular function, GO:0052654)
- BCAT2: enables, ISS

L-malate dehydrogenase (NAD+) activity (molecular function, GO:0030060)
- MDH2: enables, ISS

L-methionine (R)-S-oxide reductase activity (molecular function, GO:0033745)
- MSRB1: enables, ISS

L-methionine transmembrane transporter activity (molecular function, GO:0015191)
- SLC43A2: enables, ISS

L-phenylalanine transmembrane transporter activity (molecular function, GO:0015192)
- SLC43A2: enables, ISS

L-phosphoserine phosphatase activity (molecular function, GO:0036424)
- PSPH: enables, ISS

L-serine transmembrane transporter activity (molecular function, GO:0015194)
- SFXN3: enables, ISS

L-serine:pyruvate transaminase activity (molecular function, GO:0004760)
- AGXT: enables, ISS

L-valine:2-oxoglutarate transaminase activity (molecular function, GO:0052655)
- BCAT2: enables, ISS

MAP kinase activity (molecular function, GO:0004707)
- MAPK6: enables, ISS

MAP kinase kinase kinase activity (molecular function, GO:0004709)
- MAP3K13: enables, ISS
- MAP3K7: enables, ISS

MAP kinase scaffold activity (molecular function, GO:0005078)
- SH3RF1: enables, ISS

MAP kinase serine/threonine phosphatase activity (molecular function, GO:1990439)
- PPA1 (Inorganic pyrophosphatase): enables, ISS

MDM2/MDM4 family protein binding (molecular function, GO:0097371)
- PSME3: enables, ISS

N-acetyl-beta-D-glucosaminide beta-(1,3)-galactosyltransferase activity (molecular function, GO:0008499)
- B3GALT2 (Beta-1,3-galactosyltransferase 2): enables, ISS

N-acetylgalactosamine kinase activity (molecular function, GO:0033858)
- GALK2 (N-acetylgalactosamine kinase): enables, ISS

N-acetylglucosaminyl-proteoglycan 4-beta-glucuronosyltransferase activity (molecular function, GO:0050509)
- EXT1: enables, ISS

N-acetyllactosamine synthase activity (molecular function, GO:0003945)
- B4GALT3 (Beta-1,4-galactosyltransferase 3): enables, ISS

N-acetyllactosaminide alpha-2,3-sialyltransferase activity (molecular function, GO:0008118)
- ST3GAL6: enables, ISS

N-acetyllactosaminide beta-1,3-N-acetylglucosaminyltransferase activity (molecular function, GO:0008532)
- B4GAT1: NOT enables, ISS

N-acetylneuraminate lyase activity (molecular function, GO:0008747)
- NPL: enables, ISS

N-acetyltaurine hydrolase activity (molecular function, GO:0141215)
- PTER: enables, ISS

N-acylneuraminate cytidylyltransferase activity (molecular function, GO:0008781)
- CMAS (N-acylneuraminate cytidylyltransferase): enables, ISS

N-acylphosphatidylethanolamine-specific phospholipase D activity (molecular function, GO:0070290)
- NAPEPLD: enables, ISS

N6-methyladenosine-containing RNA reader activity (molecular function, GO:1990247)
- YTHDC2: enables, ISS
- HNRNPA2B1: enables, ISS
- FMR1: enables, ISS
- YTHDF3: enables, ISS
- HNRNPC: enables, ISS
- IGF2BP2: enables, ISS

NACHT domain binding (molecular function, GO:0032089)
- TRIM16: enables, ISS

NAD(P)H oxidase H2O2-forming activity (molecular function, GO:0016174)
- NOX4: enables, ISS
- PYROXD1: enables, ISS

NAD+ binding (molecular function, GO:0070403)
- SIRT5: enables, ISS
- CRYL1: enables, ISS

NAD+ diphosphatase activity (molecular function, GO:0000210)
- NUDT12: enables, ISS

NAD+-protein-aspartate ADP-ribosyltransferase activity (molecular function, GO:0140806)
- PARP6: enables, ISS

NAD+-protein-cysteine ADP-ribosyltransferase activity (molecular function, GO:0140803)
- PARP6: enables, ISS

NAD-dependent protein demyristoylase activity (molecular function, GO:0140773)
- SIRT2: enables, ISS

NAD-dependent protein depalmitoylase activity (molecular function, GO:0140774)
- SIRT2: enables, ISS

NAD-dependent protein lysine deacetylase activity (molecular function, GO:0034979)
- SIRT2: enables, ISS

NADH binding (molecular function, GO:0070404)
- CRYZ: NOT enables, ISS

NADH dehydrogenase (quinone) (non-electrogenic) activity (molecular function, GO:0050136)
- NQO1: enables, ISS

NADH dehydrogenase (ubiquinone) activity (molecular function, GO:0008137)
- NDUFS1: enables, ISS; contributes to, ISS
- MT-ND3: enables, ISS
- MT-ND5: enables, ISS
- NDUFS7: enables, ISS
- NDUFS8: enables, ISS; contributes to, ISS
- MT-ND4L: enables, ISS
- MT-ND2: enables, ISS
- NDUFS4: contributes to, ISS
- MT-ND4: enables, ISS
- MT-ND1: enables, ISS
- MT-ND6: enables, ISS

NADH dehydrogenase activity (molecular function, GO:0003954)
- PYROXD1: enables, ISS
- NDUFS7: contributes to, ISS
- NDUFS8: contributes to, ISS

NADH pyrophosphatase activity (molecular function, GO:0035529)
- FLAD1: enables, ISS
- NUDT12: enables, ISS

NADPH binding (molecular function, GO:0070402)
- CRYZ: enables, ISS
- LBR: enables, ISS

NADPH dehydrogenase (quinone) activity (molecular function, GO:0008753)
- NQO1: enables, ISS

NADPH dehydrogenase activity (molecular function, GO:0003959)
- PYROXD1: enables, ISS

NADPH peroxidase activity (molecular function, GO:0050137)
- TXNRD1: enables, ISS

NADPH pyrophosphatase activity (molecular function, GO:0010943)
- NUDT12: enables, ISS

O-phosphoseryl-tRNA(Sec) selenium transferase activity (molecular function, GO:0098621)
- SEPSECS: enables, ISS

P-type calcium transporter activity (molecular function, GO:0005388)
- ATP2C1: enables, ISS

P-type manganese transporter activity (molecular function, GO:0140613)
- ATP2C1: enables, ISS

P-type sodium:potassium-exchanging transporter activity (molecular function, GO:0005391)
- ATP1A1: enables, ISS
- ATP1A2: enables, ISS

PDZ domain binding (molecular function, GO:0030165)
- CXADR: enables, ISS
- CLCN3: enables, ISS

RISC complex binding (molecular function, GO:1905172)
- DHX9: enables, ISS

RNA 2'-O-methyltransferase activity (molecular function, GO:0062105)
- FTSJ3: enables, ISS

RNA NAD-cap (NMN-forming) hydrolase activity (molecular function, GO:0110153)
- NUDT12: enables, ISS

RNA binding (molecular function, GO:0003723)
- CELF1: enables, ISS
- MDH2: enables, ISS
- CWC22: enables, ISS
- PARN: enables, ISS
- EIF3D: enables, ISS
- DHX30: enables, ISS
- YTHDC2: enables, ISS
- RPF1: enables, ISS
- NCL: enables, ISS
- CWC15: enables, ISS
- RTRAF: enables, ISS
- SRSF1: enables, ISS
- PATL1: enables, ISS
- RAMAC: enables, ISS
- DHX9: enables, ISS

RNA endonuclease activity (molecular function, GO:0004521)
- FASTKD5: enables, ISS
- SMG6: enables, ISS
- INTS11: enables, ISS

RNA helicase activity (molecular function, GO:0003724)
- DDX5: enables, ISS
- DHX30: enables, ISS
- DHX15: enables, ISS
- DDX1: enables, ISS
- DHX9: enables, ISS

RNA ligase (ATP) activity (molecular function, GO:0003972)
- Q5RFG5 (RNA ligase 1): enables, ISS

RNA methyltransferase activity (molecular function, GO:0008173)
- BCDIN3D: enables, ISS

RNA polymerase I general transcription initiation factor activity (molecular function, GO:0001181)
- RRN3: enables, ISS

RNA polymerase II CTD heptapeptide repeat kinase activity (molecular function, GO:0008353)
- CDK1: enables, ISS

RNA polymerase II CTD heptapeptide repeat phosphatase activity (molecular function, GO:0008420)
- RPAP2: enables, ISS

RNA polymerase II cis-regulatory region sequence-specific DNA binding (molecular function, GO:0000978)
- MEF2A: enables, ISS
- NFE2L1: enables, ISS PMID:8932385; enables, ISS PMID:29149604; enables, ISS PMID:10601325
- SAFB: enables, ISS
- RFX2: enables, ISS
- BMAL1: enables, ISS
- NRF1: enables, ISS
- PAX8: enables, ISS
- CLOCK: enables, ISS
- CALCOCO1 (Calcium-binding and coiled-coil domain-containing protein 1): enables, ISS
- SARS1: enables, ISS
- DHX9: enables, ISS

RNA polymerase II complex binding (molecular function, GO:0000993)
- GTF2B: enables, ISS
- PAF1: enables, ISS
- CCAR2: enables, ISS
- RTRAF: enables, ISS
- ZNF326: enables, ISS

RNA polymerase II core promoter sequence-specific DNA binding (molecular function, GO:0000979)
- GTF2B: enables, ISS

RNA polymerase II transcription regulatory region sequence-specific DNA binding (molecular function, GO:0000977)
- MEF2A: enables, ISS
- MEF2C: enables, ISS

RNA polymerase II-specific DNA-binding transcription factor binding (molecular function, GO:0061629)
- SMAD2: enables, ISS
- DKFZp459C0316: enables, ISS

RNA polymerase binding (molecular function, GO:0070063)
- DHX9: enables, ISS

RNA stem-loop binding (molecular function, GO:0035613)
- FMR1: enables, ISS
- DHX9: enables, ISS

RNA strand annealing activity (molecular function, GO:0033592)
- FMR1: enables, ISS

RNA-3'-phosphate cyclase activity (molecular function, GO:0003963)
- RTCA: enables, ISS

Rab geranylgeranyltransferase activity (molecular function, GO:0004663)
- RABGGTA: enables, ISS

Ras palmitoyltransferase activity (molecular function, GO:0043849)
- ZDHHC9: enables, ISS

S-adenosyl-L-methionine binding (molecular function, GO:1904047)
- METTL14: NOT enables, ISS
- TFB1M: enables, ISS

S-adenosylmethionine-dependent methyltransferase activity (molecular function, GO:0008757)
- PCMTD1: NOT enables, ISS

S-nitrosoglutathione reductase (NADPH) activity (molecular function, GO:0160163)
- CBR1: enables, ISS
- AKR1A1: enables, ISS

S100 protein binding (molecular function, GO:0044548)
- FGF1: enables, ISS

SH2 domain binding (molecular function, GO:0042169)
- SQSTM1: enables, ISS

SH3 domain binding (molecular function, GO:0017124)
- GRB2: enables, ISS

SMAD binding (molecular function, GO:0046332)
- SNW1: enables, ISS
- MEF2A: enables, ISS

SNAP receptor activity (molecular function, GO:0005484)
- VAMP8: enables, ISS (part of cytotoxic T cell degranulation)

SUMO activating enzyme activity (molecular function, GO:0019948)
- SAE1: contributes to, ISS

SUMO polymer binding (molecular function, GO:0032184)
- RNF111 (E3 ubiquitin-protein ligase Arkadia): enables, ISS

SUMO-specific endopeptidase activity (molecular function, GO:0070139)
- SENP1: enables, ISS

Ser-tRNA(Ala) deacylase activity (molecular function, GO:0002196)
- AARS1: enables, ISS

U6 snRNA binding (molecular function, GO:0017070)
- RBM22: enables, ISS
- SART3: enables, ISS

U6atac snRNA binding (molecular function, GO:0030624)
- SART3: enables, ISS

UDP-glucose 6-dehydrogenase activity (molecular function, GO:0003979)
- UGDH: enables, ISS

UDP-glucuronate decarboxylase activity (molecular function, GO:0048040)
- UXS1: enables, ISS

UFM1 activating enzyme activity (molecular function, GO:0071566)
- UBA5: enables, ISS

UFM1-modified protein reader activity (molecular function, GO:0141185)
- STK38: enables, ISS

UTP diphosphatase activity (molecular function, GO:0036221)
- ENPP3: enables, ISS

Wnt receptor activity (molecular function, GO:0042813)
- TSPAN12: NOT enables, ISS

[3-methyl-2-oxobutanoate dehydrogenase (lipoamide)]-phosphatase activity (molecular function, GO:0047385)
- PPM1K: enables, ISS

[hydroxymethylglutaryl-CoA reductase (NADPH)] kinase activity (molecular function, GO:0047322)
- PRKAA1: enables, ISS
- PRKAA2: enables, ISS

[pyruvate dehydrogenase (acetyl-transferring)]-phosphatase activity (molecular function, GO:0004741)
- PDP1: enables, ISS

acetaldehyde dehydrogenase (NAD+) activity (molecular function, GO:0140087)
- ALDH9A1: enables, ISS

acetyl-CoA C-acetyltransferase activity (molecular function, GO:0003985)
- ACAA2: enables, ISS

acetyl-CoA C-acyltransferase activity (molecular function, GO:0003988)
- ACAA2: enables, ISS

acetyl-CoA binding (molecular function, GO:1905502)
- NME1: enables, ISS

acetyl-CoA hydrolase activity (molecular function, GO:0003986)
- ACAA2: enables, ISS

acetyl-CoA synthetase activity (molecular function, GO:0003987)
- ACSS3: enables, ISS

acetylcholine transmembrane transporter activity (molecular function, GO:0005277)
- SLC22A2: enables, ISS

acetylglucosaminyltransferase activity (molecular function, GO:0008375)
- POMGNT1: enables, ISS

acetylpyruvate hydrolase activity (molecular function, GO:0018773)
- FAHD1: enables, ISS

acid phosphatase activity (molecular function, GO:0003993)
- ACP3: enables, ISS
- ACP1: enables, ISS

actin binding (molecular function, GO:0003779)
- TWF1 (Twinfilin-1): enables, ISS
- EPS8: enables, ISS
- MSRB1: enables, ISS
- CAPZB: enables, ISS
- PHACTR4: enables, ISS
- CORO7: enables, ISS
- DMTN: enables, ISS

actin filament binding (molecular function, GO:0051015)
- MISP: enables, ISS
- SHTN1: enables, ISS
- ABITRAM: enables, ISS
- AIF1L: enables, ISS
- CTNNA2: enables, ISS
- PICK1: enables, ISS

actin monomer binding (molecular function, GO:0003785)
- ABITRAM: enables, ISS

acyl-CoA dehydrogenase activity (molecular function, GO:0003995)
- ACADS: enables, ISS
- ACAD11: enables, ISS

acyl-CoA oxidase activity (molecular function, GO:0003997)
- ACOX3 (Peroxisomal acyl-coenzyme A oxidase 3): enables, ISS
- ACOX1: enables, ISS

acylglycerol kinase activity (molecular function, GO:0047620)
- AGK: enables, ISS

acylglycerone-phosphate reductase (NADP+) activity (molecular function, GO:0000140)
- DHRS7B: enables, ISS

acylpyruvate hydrolase activity (molecular function, GO:0047621)
- FAHD1: enables, ISS

acyltransferase activity, transferring groups other than amino-acyl groups (molecular function, GO:0016747)
- PLD3: enables, ISS (has input 1-oleoyl-sn-glycerol; has input CHEBI:232394; has output (S,S)-bis-(3-oleoylglycero)-1-phosphate(1-); has output glycerol; part of positive regulation of intralumenal vesicle formation)
- PLAAT3: enables, ISS
- PLA2G4A: enables, ISS

adenosine 5'-monophosphoramidase activity (molecular function, GO:0043530)
- HINT3: enables, ISS
- HINT1: enables, ISS

adenosine deaminase activity (molecular function, GO:0004000)
- ADA2: enables, ISS

adenosine receptor binding (molecular function, GO:0031685)
- ADA2: enables, ISS

adenyl-nucleotide exchange factor activity (molecular function, GO:0000774)
- HSPH1: enables, ISS
- GRPEL2: enables, ISS

alanine-tRNA ligase activity (molecular function, GO:0004813)
- AARS1: enables, ISS

alanine:sodium symporter activity (molecular function, GO:0015655)
- SLC38A4: enables, ISS
- SLC6A19: enables, ISS
- SLC6A15: enables, ISS
- SLC38A1: enables, ISS

alcohol dehydrogenase (NAD+) activity (molecular function, GO:0004022)
- ADH1A: enables, ISS

alcohol dehydrogenase (NADP+) activity (molecular function, GO:0008106)
- CBR1: enables, ISS
- AKR1A1: enables, ISS

alcohol-forming long-chain fatty acyl-CoA reductase (NADP+) activity (molecular function, GO:0102965)
- FAR1: enables, ISS

aldehyde dehydrogenase (NAD+) activity (molecular function, GO:0004029)
- ALDH2: enables, ISS
- ALDH9A1: enables, ISS
- ALDH3A2: enables, ISS

aldose 1-epimerase activity (molecular function, GO:0004034)
- GALM (Galactose mutarotase): enables, ISS

aldose reductase (NADPH) activity (molecular function, GO:0004032)
- AKR1C3: enables, ISS

alkane 1-monooxygenase activity (molecular function, GO:0018685)
- DKFZp469M2229: enables, ISS

all-trans-retinol dehydrogenase (NAD+) activity (molecular function, GO:0004745)
- AKR1C3: enables, ISS
- AKR1A1: NOT enables, ISS

all-trans-retinyl-ester hydrolase, 11-cis retinol forming activity (molecular function, GO:0052885)
- RPE65: enables, ISS

allyl-alcohol dehydrogenase activity (molecular function, GO:0047655)
- AKR1A1: enables, ISS
